Organism: Drosophila melanogaster
Source: FlyEnrichr library GO Biological Process 2018
Set type: genes annotated to a Gene Ontology biological process

Genes (20):
Acn, AGO2, AGO3, aub, BoYb, fs(1)Yb, Hmr, Hsp83, Lhr, mael, mago, piwi, RnpS1, SoYb, spn-E, tapas, tej, tsu, Tudor-SN, vret

Gene set: negative regulation of transposition (GO:0010529)
